Gene set: terminal
Species: Homo sapiens
Database: Harmonizome dataset GeneRIF Biological Term Annotations
Set type: biological term
Association: gene-biological term associations from literature-supported statements describing functions of genes
Measurement: association by literature curation

Genes (459):
ABCB1, ABCD2, ABCD3, ACAN, ADAM12, ADAMTS13, ADCYAP1, ADCYAP1R1, ADIPOQ, AIRE, AKT1, ALB, ALOX15, ANXA1, ANXA6, ANXA8, APEX1, APOA1, APOE, APOH, APP, AQP1, AR, ARF1, ARF6,
ARHGAP31, ARRB2, ARX, ASTN2, ATM, ATP2B4, ATXN3, AURKB, AURKC, B3GALT5, BCL11B, BDNF, BHLHE40, BID, BIN1, BIRC5, BMP4, BNIP3L, BRCA1, BRCA2, BTG2, BTRC, C3, C7, C9,
CACNA1C, CALML3, CAPN2, CAPRIN2, CASP14, CASP3, CASQ2, CAV1, CBX1, CCL19, CCL21, CCND2, CCNT1, CD1D, CD247, CD36, CD40, CD44, CD99, CDH23, CDK5, CDKN1A, CDKN1B, CDKN2A, CDKN2C,
CEP55, CGB3, CHD4, CHGA, CHRNA7, CHST10, CIDEA, CIITA, CLCN1, CLCN4, CLIC4, CLU, CMPK2, CRISP3, CRP, CSF2, CST6, CTCF, CTDP1, CTNNB1, CTSL, CXCR4, CYBB, CYSLTR1, DCN,
DEL22Q11.2, DFFB, DICER1, DIO2, DMBT1, DNASE1L2, DNMT3A, DROSHA, DSC1, DSP, DYNC1I1, EED, EEF1A1, EGFR, EIF1, EIF2S2, EIF5, ELAVL4, ELK1, EPB41, ERAP1, ERCC6, ERVW-1, ESR1, ESX1,
EWSR1, EZH2, FASLG, FBLN7, FCGR3A, FES, FGA, FGB, FGF23, FHL1, FHL3, FLI1, FLT1, FLT3, FLT4, FN1, FOS, FOXM1, FOXN1, FOXO1, FTL, FUBP1, G6PD, GAB2, GABBR1,
GADD45B, GALC, GAPDH, GART, GATA1, GDF11, GFAP, GJC1, GLI1, GLI2, GOLGA3, GPHN, GTF2I, H4C16, HAX1, HBA1, HBB, HBE1, HBEGF, HDAC1, HELZ2, HES1, HIC1, HLA-DQB1, HMGB1,
HNF1A, HNRNPA1, HNRNPL, HOPX, HPD, HS6ST1, HS6ST2, HSP90AA1, HSPB1, HSPG2, HTR2A, IFIH1, IFNAR2, IFNB1, IFNG, IGF1, IGF2, IGFBP1, IKBKG, IL10, IL13, IL1A, IL1B, IL3, IL4,
IL5, IL6, IL6R, INSM1, ITGA2B, ITGAM, ITK, JAK2, JUN, JUND, KATNA1, KATNB1, KAZN, KCNH2, KCNK3, KCNK9, KCNQ1, KDM6B, KDR, KHSRP, KITLG, KLF1, KLF4, KLK3, KLK7,
KMT2A, L1CAM, LARP1, LARP7, LEF1, LGALS1, LGALS9, LHB, LIPC, LOX, LOXL2, LRP8, LYN, LZTS2, MAF, MAP1B, MAP3K12, MAPK1, MAPK8, MAPT, MCM7, MCPH1, MECOM, MECP2, MEP1A,
MEP1B, MIR150, MIR18A, MIR27A, MIR29B1, MIR363, MIR93, MIRLET7G, MLLT3, MMP13, MMP2, MMP21, MMP9, MSTN, MTOR, MUC7, MUSK, MYB, MYC, MYD88, MYOD1, NAIP, NANOG, NAT10, NELL1,
NEWENTRY, NF2, NFATC1, NFKB1, NFKB2, NOD2, NONO, NOTCH1, NPPB, NR0B1, NR2C2, NR4A2, NUDT1, NUP214, OPA1, ORM1, OS9, OSBPL9, OVOL2, P2RX1, P2RX5, P2RX7, P2RY1, P2RY2, PADI2,
PAK1, PAK3, PAPSS1, PARP1, PAX3, PCNA, PGBD3, PHOX2B, PIK3CG, PIR, PITX2, PITX3, PIWIL1, PKD2, PLA2G4A, PLAAT4, PLAU, PLD1, PLD2, PLSCR1, PML, PNPT1, POLL, POLM, POU2F3,
POU5F1, PPARD, PPARG, PRDM1, PRKACA, PRKCE, PRKDC, PRNP, PRSS27, PRSS3, PRTN3, PRX, PSEN1, PSEN2, PSORS4, PSTPIP2, PTEN, PTGES, PTGES2, PTGES3, PTPN11, PTPRC, RAB11A, RAB35, RACGAP1,
RACK1, RBL1, RBL2, REL, RELA, RELN, RGS12, ROCK1, ROCK2, RPS19, RPS6, RPS6KA2, RPS6KA3, RRBP1, RTN1, RUNX1, S100A1, S100A12, S100A8, S100A9, S100B, SCARB1, SELP, SEMA7A, SEPSECS,
SEPTIN3, SEPTIN9, SERPINA6, SETDB1, SHANK3, SHH, SIRT6, SKI, SKP2, SLC6A3, SMAD2, SMAD3, SMAD4, SNCA, SOX11, SP1, SP3, SP7, SPAG9, SPARC, SPI1, SPRY2, SRSF1, ST14, ST3GAL4,
STAT3, STING1, SUFU, SULT2B1, SUV39H1, SUZ12, SYK, TARBP1, TARDBP, TAS1R2, TBX19, TERC, TERT, TFF3, TGFB1, TGFB2, TGFB3, TGM1, TGM3, THBS1, THRAP3, TIMELESS, TINCR, TLR2, TMPRSS15,
TNF, TNFRSF10B, TNFRSF8, TNFSF10, TNFSF11, TNFSF13, TNNI3, TP63, TPMT, TRB, TRIM33, TUT4, TWIST1, UBE2G2, UBE3D, UCHL1, USB1, USF1, USF2, USO1, VCP, VDR, VEGFA, VIP, VWF,
WDR77, WNT1, WWOX, XBP1, XIAP, XPO1, YBX1, ZBTB7A, ZNF750
